Compound: CGP 23996
Species: Homo sapiens
Database: Probes & Drugs

Targets (5):
- SSTR1 (somatostatin receptor 1): agonist; biochemical pActivity 8.35
- SSTR2 (somatostatin receptor 2): agonist; biochemical pActivity 8.85
- SSTR3 (somatostatin receptor 3): agonist; biochemical pActivity 9.05
- SSTR5 (somatostatin receptor 5): agonist; biochemical pActivity 7.65
- SSTR4 (somatostatin receptor 4): agonist; biochemical pActivity 8.7
